integrin alpha2-beta1 complex
Gallus gallus, Gene Ontology annotations

An integrin complex that comprises one alpha2 subunit and one beta1 subunit.

Identifier: GO:0034666
Synonyms: VLA-2 complex
Parent terms: is a integrin complex
Aspect: cellular component
Evidence codes: IBA biological aspect of ancestor; IEA electronic annotation

Genes annotated directly (2):
- ITGA2 (integrin subunit alpha 2): part of, IBA; IEA
- ITGB1 (integrin subunit beta 1): part of, IEA
